GO term: benzylpenicillin metabolic process
Species: Mus musculus
Database: Gene Ontology annotations
Description: The chemical reactions and pathways involving benzylpenicillin.
Identifier: GO:1901086
Synonyms: benzylpenicillin metabolism; penicillin G metabolism
Parent terms: is a penicillin metabolic process
Aspect: biological process
Evidence codes: ISO sequence orthology

Genes annotated directly (1):
- Abcc2 (ATP-binding cassette, sub-family C member 2): involved in, ISO
